Organism: Saccharomyces cerevisiae
Source: YeastEnrichr library Pfam Domains 2019
Set type: genes whose proteins contain a domain or belong to a family

Genes (13):
EFT1, EFT2, FUN12, GCD11, GUF1, MEF1, MEF2, RIA1, SNU114, SUP35, TEF1, TEF2, TUF1

Set: GTP EFTU D2
